Organism: Mus musculus
Source: Mouse Genome Informatics, Mammalian Phenotype annotations of single-gene genotypes

Genes whose perturbation gives this phenotype (2):
- Hoxb2 (homeobox B2): Hoxb2<tm1Mrc>/Hoxb2<tm1Mrc> PMID:9012503
- Hoxb1 (homeobox B1): Hoxb1<tm1Mrc>/Hoxb1<tm1Mrc> PMID:8898234; Hoxb1<tm2Mrc>/Hoxb1<tm2Mrc> PMID:8898234

Phenotype: absent levator nasolabialis muscle
missing the flat, thin muscle that lies beneath the skin on the lateral surface of the maxillary bone; it arises from the maxillary bone, over the dorsum of the nose, and runs cranioventrally to insert partly on the wing of the nostril and partly into the lateral part of the upper lip; it acts to dilate the nostrils and elevate and retract the upper lip
Identifier: MP:0030430
Synonyms: absent levator nasolabialis
Parent terms: is a abnormal levator nasolabialis muscle morphology
